Phenotype: kinked septum
Species: Schizosaccharomyces pombe
Database: PomBase single-locus phenotype annotations
Description: A cell phenotype observed in the vegetative growth phase of the life cycle in which a cell forms a septum that is kinked, i.e. has multiple angles along its length.
Identifier: FYPO:0003212
Synonyms: kinked septum during vegetative growth
Parent terms: is a abnormal septum morphology during vegetative growth

Genes whose perturbation gives this phenotype (3):
- ags1 (cell wall alpha-1,3-glucan synthase Ags1): ags1+ (wild_type, Knockdown, microscopy) PMID:22891259
- scd1 (RhoGEF Scd1): scd1delta (deletion, microscopy) PMID:26941334
- ync13 (Munc family exocytic/endocytic regulator Ync13): ync13delta (deletion, microscopy) PMID:41144523
